# GOBP_PROTEIN_LOCALIZATION_TO_CILIARY_MEMBRANE

Organism: Homo sapiens
Source: MSigDB 2026.2.Hs, GO biological process

protein localization to ciliary membrane

Members (18):
- GRK2 (G protein-coupled receptor kinase 2)
- RABEP1 (rabaptin, RAB GTPase binding effector protein 1)
- EXOC7 (exocyst complex component 7)
- ARL3 (ARF like GTPase 3)
- EFCAB7 (EF-hand calcium binding domain 7)
- IFT20 (intraflagellar transport 20)
- WDR19 (WD repeat domain 19)
- BBIP1 (BBSome interacting protein 1)
- ARL13A (ARF like GTPase 13A)
- TRIP11 (thyroid hormone receptor interactor 11)
- IFT27 (intraflagellar transport 27)
- ARRB1 (arrestin beta 1)
- RAB29 (RAB29, member RAS oncogene family)
- LZTFL1 (leucine zipper transcription factor like 1)
- EXOC4 (exocyst complex component 4)
- BLOC1S6 (biogenesis of lysosomal organelles complex 1 subunit 6)
- GGA1 (golgi associated, gamma adaptin ear containing, ARF binding protein 1)
- ARL13B (ARF like GTPase 13B)

Exact source: GO:1903441
